lateral floor plate
Danio rerio, FishEnrichr library Anatomy GeneRIF

Set type: genes linked to the term through PubMed papers that mention both

Genes (10):
cdkl1, col12a1a, dmd, dtnba, fgf8a, gata2b, hand2, ndr2, tbx16, tbxta
